Organism: Arabidopsis thaliana
Source: Gene Ontology annotations
Aspect: biological process
Evidence codes: IBA biological aspect of ancestor; IEA electronic annotation; IGI genetic interaction; IMP mutant phenotype

Genes annotated directly (4):
- PMI1 (plastid movement impaired1): acts upstream of or within, IMP PMID:26324877 | involved in, IBA
- KAC1 (kinesin like protein for actin based chloroplast movement 1): involved in, IGI with KAC2 PMID:27310016; IEA
- KAC2 (kinesin like protein for actin based chloroplast movement 2): involved in, IGI with KAC1 PMID:27310016; IEA
- AT5G20610 (EEIG1/EHBP1 protein amino-terminal domain protein): acts upstream of or within, IGI with PMI1 PMID:26324877 | involved in, IMP PMID:26324877; IBA

Shown not to apply (1):
- AT5G26160 (light-independent protochlorophyllide reductase subunit): involved in, IMP PMID:26324877

GO term: nuclear migration along microfilament
The directed movement of the nucleus along microfilaments within the cell, mediated by motor proteins.
Identifier: GO:0031022
Synonyms: nuclear migration, microfilament-mediated
Parent terms: is a nuclear migration; is a actin filament-based movement; is a actin filament-based transport
